cellular response to pheromone
Caenorhabditis elegans, Gene Ontology annotations

Any process that results in a change in state or activity of a cell (in terms of movement, secretion, enzyme production, gene expression, etc.) as a result of a pheromone stimulus.

Identifier: GO:0071444
Synonyms: cellular pheromone response
Parent terms: is a response to pheromone; is a cellular response to chemical stimulus
Aspect: biological process
Evidence codes: IGI genetic interaction; IMP mutant phenotype

Genes annotated directly (3):
- daf-3 (Smad protein daf-3): involved in, IGI with daf-7 PMID:27799655
- daf-7 (Dauer larva development regulatory growth factor daf-7): involved in, IGI with daf-3 PMID:27799655
- srx-43 (Serpentine receptor class X-43): involved in, IMP PMID:27799655
